sterol biosynthetic process
Arabidopsis thaliana, Gene Ontology annotations

The chemical reactions and pathways resulting in the formation of sterols, steroids with one or more hydroxyl groups and a hydrocarbon side-chain in the molecule.

Identifier: GO:0016126
Synonyms: sterol anabolism; sterol biosynthesis; sterol formation; sterol synthesis
Parent terms: is a steroid biosynthetic process; is a sterol metabolic process
Aspect: biological process
Evidence codes: IBA biological aspect of ancestor; IDA direct assay; IEA electronic annotation; IGI genetic interaction; IMP mutant phenotype; ISS sequence or structural similarity; TAS traceable author statement

Genes annotated directly (32):
- AT3G02590 (Fatty acid hydroxylase superfamily protein): involved in, IBA
- AT4G22755 (methylsterol monooxygenase 1-3): involved in, IBA
- AT5G24155 (FAD/NAD(P)-binding oxidoreductase family protein): acts upstream of or within, TAS PMID:10350086 | involved in, IEA
- ATR1 (P450 reductase 1): involved in, IDA PMID:40929254
- ATR2 (P450 reductase 2): involved in, IDA PMID:40929254
- CBR (NADH:cytochrome B5 reductase 1): involved in, IMP PMID:40929254
- CPI1 (cyclopropyl isomerase): acts upstream of or within, TAS PMID:10788449
- CYP51G1 (CYTOCHROME P450 51G1): acts upstream of or within, TAS PMID:11437378; IMP PMID:16169959 | involved in, IBA
- CYP710A1 (cytochrome P450, family 710, subfamily A, polypeptide 1): involved in, IEA
- CYP710A2 (cytochrome P450, family 710, subfamily A, polypeptide 2): involved in, IEA
- CYP710A4 (cytochrome P450, family 710, subfamily A, polypeptide 4): involved in, IEA
- DWF5 (Ergosterol biosynthesis ERG4/ERG24 family): acts upstream of or within, TAS PMID:10758495 | involved in, IEA; IBA
- FK (Ergosterol biosynthesis ERG4/ERG24 family): acts upstream of or within, TAS PMID:10859166; TAS PMID:10859167 | involved in, IEA; IBA
- HMG1 (hydroxy methylglutaryl CoA reductase 1): acts upstream of or within, IMP PMID:14871314 | involved in, IBA; IEA
- HMG2 (3-hydroxy-3-methylglutaryl-CoA reductase 2): acts upstream of or within, IMP PMID:17917299 | involved in, IBA; IEA
- HYD1 (C-8,7 sterol isomerase): acts upstream of or within, TAS PMID:12100483 | involved in, IBA; IEA
- SMO1-1 (sterol-4alpha-methyl oxidase 1-1): acts upstream of or within, IMP PMID:14653780; IGI with SMO1-2 PMID:31341004 | involved in, IBA
- SMO1-2 (sterol C4-methyl oxidase 1-2): acts upstream of or within, IMP PMID:14653780; IGI with SMO1-1 PMID:31341004 | involved in, IBA
- SMO2-1 (sterol 4-alpha-methyl-oxidase 2-1): involved in, IBA
- SMO2-2 (sterol 4-alpha-methyl-oxidase 2-2): acts upstream of or within, IGI with SGD:S000003292 PMID:14653780 | involved in, IBA
- SMT1 (sterol methyltransferase 1): acts upstream of or within, IMP PMID:10852933; TAS PMID:10852933 | involved in, IBA; IEA
- SMT2 (sterol methyltransferase 2): acts upstream of or within, IDA PMID:9208946 | involved in, IEA
- SMT3 (sterol methyltransferase 3): acts upstream of or within, TAS PMID:12215504 | involved in, IEA
- SQE2 (squalene epoxidase 2): acts upstream of or within, TAS PMID:10350086 | involved in, IEA; IBA
- SQE3 (squalene epoxidase 3): acts upstream of or within, TAS PMID:10350086; TAS PMID:17426032 | involved in, IEA; IBA
- SQE6 (squalene monooxygenase 6): acts upstream of or within, TAS PMID:10350086 | involved in, IEA; IBA
- SQP1 (FAD/NAD(P)-binding oxidoreductase family protein): acts upstream of or within, TAS PMID:10350086 | involved in, IEA; IBA
- SQP2 (squalene monooxygenase 2): acts upstream of or within, TAS PMID:10350086 | involved in, IEA; IBA
- SQS1 (squalene synthase 1): acts upstream of or within, TAS PMID:7892265
- SQS2 (squalene synthase 2): acts upstream of or within, ISS PMID:9363754
- STE1 (sterol 1): acts upstream of or within, IMP PMID:9927639 | involved in, IBA
- XF1 (FAD/NAD(P)-binding oxidoreductase family protein): acts upstream of or within, TAS PMID:10350086; IMP PMID:19309460 | involved in, IEA; IBA
